regulation of apoptosis involved in tissue homeostasis
Caenorhabditis elegans, Gene Ontology annotations

Any process that modulates the occurrence or rate of cell death by apoptosis that results in the maintenance of the steady-state number of cells within a tissue.

Identifier: GO:0060785
Parent terms: is a regulation of apoptotic process; part of homeostasis of number of cells within a tissue
Aspect: biological process
Evidence codes: IMP mutant phenotype

Genes annotated directly (1):
- cpl-1 (Cathepsin L-like): involved in, IMP PMID:24829385
